Organism: Homo sapiens
Source: ChEA3 tissue library, muscle
Content: genes co-expressed with the factor in samples of this tissue

Co-expressed genes (300):
PRDX4, YIPF5, OSTC, IDH1, DPCD, EGR2, CTHRC1, FKBP7, TVP23B, PGM3, BTBD10, SCFD1, SSR1, COQ10B, PLPP4, ORMDL2, ARL3, MAGEH1, GOLT1B, RAB32, CFAP36, DYRK4, SEC13, CASTOR1, PDCL,
SRP54, CDH11, SLC12A8, OST4, POGLUT1, NMRAL1, FBXO8, RPS27L, CETN2, CNPY2, MED8, MANBA, DERL2, UFM1, SLC30A7, KRT16, NUCB2, OSCP1, STT3A, IGFL2, CASP6, PFDN4, KDELR3, FKBP14, TMEM39A,
TMEM208, TM9SF2, TXNDC12, TAF12, AGA, PROK1, TMCO1, CHMP5, PPIB, KRT6C, DCAF13, FAM114A1, REXO2, ARFIP1, MAGOHB, SELENOS, ZNF597, IFT74, PDCD10, TMEM243, F3, SPINK6, KRT6B, SDF2, SEC61G,
EDEM2, DNAJC1, P4HA2, LMAN1, RDH11, MESD, COX7A2L, CFAP300, ATOX1, IFT52, FANK1, LZTFL1, PTPMT1, IFT20, RARS2, TIMM10B, ATP6V0E1, ERGIC3, DYNLT3, JKAMP, MEA1, TMEM14A, ALG5, OSTF1, TXN,
CDK7, SERF2, DAD1, EVA1A, LY96, UXT, ANKRA2, SEC61B, ZUP1, GSKIP, SLC39A9, RARS1, ST20, TMEM59, TMEM87B, COG6, LAMP5, PTHLH, PKIB, SNRPD2, SWI5, VEPH1, PPIL4, MED19, IFT43,
BUD31, ALG8, NRBF2, SEC31A, TTC8, KYAT3, EIF5A2, TTC9C, PSMD10, ERP44, SPA17, MSMO1, ARL1, CCDC167, POLR2K, TRMT112, TMEM267, CNIH1, S100A11, POLR2H, ERG28, TMED10, KRT6A, FAM229B, ATG12,
ARFGAP3, MED31, ANKRD42, LOXL3, MRPL17, AKR1A1, C8orf48, ATG3, TMEM35B, FKBP11, PLRG1, PTK7, IL7, GTF2E2, FICD, ZCCHC17, SF3B6, GPX8, TXNDC17, DALRD3, TMEM179B, RNF181, RPL7P19, CISD2, SARNP,
DUSP11, ARF4, SEC23B, IFT25, LCA5, SSR4, SNX6, TMED2, DYNLT2B, DRAM2, MPZL1, PWP1, DGUOK, SNX2, GOLGA5, CD9, SEC23A, TMEM167A, RCN3, POP5, TMEM216, OAT, SH2D2A, NOP10, ZBED11,
FRMD6, SCG5, DYNLL1, NAT1, BCAT1, POLR2G, PAK1IP1, POLR1C, CD58, PSENEN, TOMM5, PDZD11, RBM7, SPAG4, NUDT5, RNF216P1, DNAJC3, THYN1, GNAI1, MPHOSPH6, LSM1, C14orf119, RNASEH1, GOSR2, PLPP5,
ZCCHC7, MBIP, TENT5A, CMTM6, YAE1, CREB3, ENTPD7, TXNDC9, GEMIN8, SLC35B3, DCTN6, MCTS1, SRPRB, PPIL3, NEDD8, EXTL2, NBDY, TMEM254, TM7SF3, C1orf54, ARHGEF19, ACTL6A, YIPF2, ARPC3, NMI,
SELENOF, SSR2, CSTA, WASHC3, TMA16, TMSB4X, C1GALT1C1, DKK2, SLC31A1, COX6A1, SRP19, CEP19, EXOSC1, VPS25, HDAC8, CKLF, RPL26L1, ARSK, RWDD2A, GLB1, PUM3, RBM34, MFAP2, ALDH18A1, SLC39A6,
ARPC5, CMKLR2, TBCA, RAP2B, RAB11A, RPL17, TGDS, MSANTD3, IFI27L2, SLC35A1, TCEA1, ARL6, PELO, TAF9, KRTCAP2, IFI27L1, MSL3B, KCTD16, C5orf15, DDX50, COMMD8, LURAP1L, PRRC1, BNIP3L, TRIT1

Transcription factor: SMYD3 (SET and MYND domain containing 3)
